negative regulation of cartilage development
Xenopus laevis, Gene Ontology annotations

Any process that decreases the rate, frequency, or extent of cartilage development, the process whose specific outcome is the progression of the cartilage over time, from its formation to the mature structure. Cartilage is a connective tissue dominated by extracellular matrix containing collagen type II and large amounts of proteoglycan, particularly chondroitin sulfate.

Identifier: GO:0061037
Parent terms: is a negative regulation of developmental process; is a negative regulation of multicellular organismal process; is a regulation of cartilage development
Regulates: negatively regulates cartilage development
Child terms with annotated genes: negative regulation of chondrocyte differentiation (1)
Aspect: biological process
Evidence codes: IMP mutant phenotype

Genes annotated directly (1):
- ctnnb1.L (catenin beta 1 L homeolog): acts upstream of or within, IMP PMID:19492414
